Autosomal dominant spastic paraplegia type 12
Homo sapiens, Orphanet rare diseases and associated genes

A pure form of hereditary spastic paraplegia characterized by a childhood- to adulthood-onset of slowly progressive lower limb spasticity and hyperreflexia of lower extremities, extensor plantar reflexes, distal sensory impairment, variable urinary dysfunction and pes cavus.

Identifier: ORPHA:100993
Parent terms: is a Autosomal dominant pure spastic paraplegia

Associated genes (2):
- RTN2 (reticulon 2): disease-causing germline mutation(s), PMID:22232211
- UBAP1 (ubiquitin associated protein 1): disease-causing germline mutation(s), PMID:32934340
